IRF4 (interferon regulatory factor 4)
Homo sapiens, ChEA3 tissue library, muscle

Content: genes co-expressed with the factor in samples of this tissue

Co-expressed genes (300):
DENND2D, SVEP1, CD302, SAMHD1, OR2A7, MS4A1, LRRC18, RASL11A, IL16, ZFP36L2, STOM, PLXNC1, SELENOP, IKZF1, CA1, ADH1B, IGSF10, AIFM3, PIK3CG, ADGRD1, MAPK10, ANKDD1A, PTCH1, DCN, TLDC2,
ZG16, TRPM6, PLAC8, TCF21, STEAP2, SERPING1, RBM47, FAM177B, PLA2G2A, KLF4, TLCD2, AKNA, LY75, CAPN8, HACD4, MUC5AC, POF1B, DENND2A, ERN2, LRRC31, C9orf152, DOCK2, IGLC2, KCNA3, NTN1,
LSAMP, TRIM40, CTD-2165H16.3, SH3D19, IGLV2-11, B3GALT5, IGKV1-5, SLC9A9, QTRT1P1, IGLV2-14, CFTR, IGKC, IGKV1D-39, IGHJ3P, FAXDC2, JCHAIN, IGKV3-20, CLDN8, IGLV3-1, GCNT3, IGHV3-7, CEACAM1, TMPRSS2, IGHV3-23, NXPE1,
TMPRSS4, TC2N, IGHA1, IGHV1-69-2, DEPP1, IGKV3-15, B3GNT6, SCNN1B, CH17-224D4.2, IGKV3-11, CH17-60O17.5, IGHJ4, IGKV1-9, FCGBP, SNX29, IGHV3-21, MUC4, AC098826.5, GPR15, IGHA2, AC233755.1, PTPRC, MUC12, IGHV4-39, ADAMDEC1,
IGHV1-18, IGHJ5, IGHV4-59, MUC5B, MUC2, AC069513.1, IGHV1OR15-4, RP11-361C13.1, CEACAM5, CEACAM6, CTD-2007N20.1, SPINK4, CAMK2N1, NXPE4, OLFM4, RGS22, MUC17, ATOH1, RP11-747H7.1, AKAP12, RUBCNL, TRIM15, FGFR1, B3GNT3, KRT20,
AGR2, RETNLB, IGHV1-2, C2, PIGR, EPS8L3, GPR15LG, CES1, TSPAN1, EHF, IGHV3-72, RP11-172C16.4, ELF3, IGLC3, CDH17, FAM3D, IGKV1-17, CEACAM7, IGKV1-6, SLC6A7, IGHV3-48, NR1I2, MANSC1, B3GNT7, RP11-460N11.2,
REG4, TFCP2L1, MUC13, SLC26A3, IGLV2-8, MFSD6, CLDN3, CLCA1, PIK3IP1, IGHV3-15, SLC44A4, APBB1IP, IGHG4, CAPN13, LGALS4, CLRN3, ARHGAP20, IGHJ2, PCK1, CHL1, IGKV4-1, IGKV1-12, ST6GALNAC1, RARRES1, SBF2,
ADM, OTULINL, EPHB6, LA16C-13E4.3, AGR3, FYB1, BANK1, TFF3, CCKAR, IL2RG, AC000111.4, SORL1, ENTPD1, PPL, LEFTY1, NCKAP1L, ADH1A, IGHV1-69, GUCA2A, SLC17A4, IGHV4-61, TRANK1, MUC3A, ADAM28, REV3L,
PRELP, MCTP2, CDC50B, RSPO1, GPX2, CR2, IGHV3-11, TMIGD1, APOBR, SACK1E, S1PR2, LRRC37A4P, WDR19, IGLC1, C1R, MS4A12, AADACL4, IGHV5-51, GUCY1B1, ATP2C2, IGHV4-34, BLNK, C1S, ARHGEF5, IGKV1-33,
PPP1R1B, TBXAS1, SEPTIN10P1, PLEKHH2, NOX1, IGHV3-33, ARHGEF34P, LRATD1, NHERF4, FMOD, BNIP3P4, ANKRD33B, ITIH5, IGHM, SLC30A10, MYO1D, ABO, IGHV4-28, LITAF, JAML, FAM107B, A1CF, FXYD3, INSL5, CPA6,
CDHR1, PHGR1, ACSM6, KDSR, PRDM1, IGLV1-40, PLEKHO2, RUNDC3B, IPCEF1, MR1, GRAP2, IGLV7-43, HNF4A, HSH2D, ANXA4, WIPF1, LTBP4, WDFY4, IGKV1-16, IGHV6-1, DUOX2, RAB27A, GRK5, KLF3, LRRN4CL,
LCN2, KCNE3, HHLA2, RAD17P1, TJP2, GPA33, IGHV1-46, TACC1, USP44, TBC1D2B, PSD4, IGHV4-55, ISX, ZNF536, CLCA2, IGLV1-47, TMEM198B, CXCL16, NBL1, FUT3, CBLC, CTSS, MMD, TWIST2, IGKJ5
